Organism: Xenopus tropicalis
Source: Alliance of Genome Resources disease annotations
Evidence codes: IEA electronic annotation

Associated genes (1):
- gabra2 (gamma-aminobutyric acid (GABA) A receptor, alpha 2): implicated via orthology, IEA based on GABRA2 (Hsa)

Disease: developmental and epileptic encephalopathy 78
A developmental and epileptic encephalopathy characterized by onset in the first days or weeks of life of refractory seizures followed by severely impaired intellectual development that has material basis in heterozygous mutation in the GABRA2 gene on chromosome 4p12.
Identifier: DOID:0112214
Synonyms: DEE78; early infantile epileptic encephalopathy 78; EIEE78
Parent terms: is a early infantile epileptic encephalopathy; is a autosomal dominant disease; is a developmental and epileptic encephalopathy
